Organism: Macaca mulatta
Source: Gene Ontology annotations
Aspect: molecular function
Evidence codes: IEA electronic annotation

Genes annotated directly (2):
- SIRT2 (sirtuin 2): enables, IEA
- SIRT6 (sirtuin 6): enables, IEA

GO term: NAD-dependent protein demyristoylase activity
Catalysis of the reaction: N6-tetradecanoyl-L-lysyl-[protein] + NAD+ + H2O = tetradecanoyl-ADP-D-ribose + L-lysyl-[protein] + nicotinamide.
Identifier: GO:0140773
Parent terms: is a acyltransferase activity, transferring groups other than amino-acyl groups
